# BIRC5

Organism: Homo sapiens
Source: Harmonizome dataset Pathway Commons Protein-Protein Interactions
Set type: interacting protein
Association: protein-protein associations from low-throughput or high-throughput protein-protein interaction data
Measurement: association by data aggregation

baculoviral IAP repeat containing 5. This gene is a member of the inhibitor of apoptosis (IAP) gene family, which encode negative regulatory proteins that prevent apoptotic cell death. IAP family members usually contain multiple baculovirus IAP repeat (BIR) domains, but this gene encodes proteins with only a single BIR domain. The encoded proteins also lack a C-terminus RING finger domain. Gene expression is high during fetal development and in most tumors, yet low in adult tissues. Alternatively spliced transcript variants encoding distinct isoforms have been found for this gene. [provided by RefSeq, Jun 2011] (NCBI Entrez Gene Database, 332)

Genes (63):
- H2AX (H2A.X variant histone)
- E2F4 (E2F transcription factor 4)
- AKT1 (AKT serine/threonine kinase 1)
- BIRC6 (baculoviral IAP repeat containing 6)
- AKT2 (AKT serine/threonine kinase 2)
- JTB (jumping translocation breakpoint)
- CCNB1 (cyclin B1)
- AURKC (aurora kinase C)
- KIF23 (kinesin family member 23)
- PRKACA (protein kinase cAMP-activated catalytic subunit alpha)
- KCNJ6 (potassium inwardly rectifying channel subfamily J member 6)
- EVI5 (ecotropic viral integration site 5)
- UFD1 (ubiquitin recognition factor in ER associated degradation 1)
- PRKDC (protein kinase, DNA-activated, catalytic subunit)
- CDK4 (cyclin dependent kinase 4)
- RACGAP1 (Rac GTPase activating protein 1)
- E2F3 (E2F transcription factor 3)
- BIRC3 (baculoviral IAP repeat containing 3)
- STAG2 (STAG2 cohesin complex component)
- UBC (ubiquitin C)
- CAVIN1 (caveolae associated protein 1)
- E2F1 (E2F transcription factor 1)
- USF2 (upstream transcription factor 2, c-fos interacting)
- CDK1 (cyclin dependent kinase 1)
- CASP9 (caspase 9)
- INCENP (inner centromere protein)
- F2RL1 (F2R like trypsin receptor 1)
- USP9X (ubiquitin specific peptidase 9 X-linked)
- CSNK2A1 (casein kinase 2 alpha 1)
- H3-4 (H3.4 histone, cluster member)
- RB1 (RB transcriptional corepressor 1)
- HSP90AA1 (heat shock protein 90 alpha family class A member 1)
- RPL17 (ribosomal protein L17)
- AKT3 (AKT serine/threonine kinase 3)
- HDAC6 (histone deacetylase 6)
- CASP3 (caspase 3)
- H3C15 (H3 clustered histone 15)
- ELAVL1 (ELAV like RNA binding protein 1)
- XRCC6 (X-ray repair cross complementing 6)
- AURKA (aurora kinase A)
- CCNB2 (cyclin B2)
- RBL2 (RB transcriptional corepressor like 2)
- E2F5 (E2F transcription factor 5)
- BECN1 (beclin 1)
- BUB1 (BUB1 mitotic checkpoint serine/threonine kinase)
- PLK1 (polo like kinase 1)
- KIF2C (kinesin family member 2C)
- ESPL1 (extra spindle pole bodies like 1, separase)
- KIF20A (kinesin family member 20A)
- CASP7 (caspase 7)
- XPO1 (exportin 1)
- PPP1CC (protein phosphatase 1 catalytic subunit gamma)
- BIRC2 (baculoviral IAP repeat containing 2)
- PEBP1 (phosphatidylethanolamine binding protein 1)
- RASA1 (RAS p21 protein activator 1)
- CDCA8 (cell division cycle associated 8)
- GAS2L3 (growth arrest specific 2 like 3)
- CENPA (centromere protein A)
- DIABLO (diablo IAP-binding mitochondrial protein)
- XIAP (X-linked inhibitor of apoptosis)
- CDK2 (cyclin dependent kinase 2)
- AURKB (aurora kinase B)
- MDC1 (mediator of DNA damage checkpoint 1)

Link: http://www.ncbi.nlm.nih.gov/gene/332
